Organism: Homo sapiens
Source: TargetScan Human 7.2
Method: predicted from conserved seed matches in 3' UTRs; 8mer sites are usually the strongest, then 7mer-m8 and 7mer-A1

Predicted targets whose best site is 7mer-a1 (127):
- ACVR1 (activin A receptor type 1)
- ADCYAP1 (adenylate cyclase activating polypeptide 1)
- AEBP2 (AE binding protein 2)
- AFF4 (ALF transcription elongation factor 4)
- AGO2 (argonaute RISC catalytic component 2)
- ASXL2 (ASXL transcriptional regulator 2)
- B4GALT6 (beta-1,4-galactosyltransferase 6)
- BICRAL (BICRA like chromatin remodeling complex associated protein)
- BSN (bassoon presynaptic cytomatrix protein)
- CASD1 (CAS1 domain sialic acid O acetyltransferase 1)
- CBFA2T2 (CBFA2/RUNX1 partner transcriptional co-repressor 2)
- CCDC88A (coiled-coil and HOOK domain protein 88A)
- CCR10 (C-C motif chemokine receptor 10)
- CDC42BPA (CDC42 binding protein kinase alpha)
- CEMIP2 (cell migration inducing hyaluronidase 2)
- CEP15 (centrosomal protein 15)
- CHD8 (chromodomain helicase DNA binding protein 8)
- CHST11 (carbohydrate sulfotransferase 11)
- CITED2 (Cbp/p300 interacting transactivator with ED-rich tail 2)
- COL4A4 (collagen type IV alpha 4 chain)
- COLCA1 (colorectal cancer associated 1)
- COLQ (collagen like tail subunit of asymmetric acetylcholinesterase)
- CYB5R4 (cytochrome b5 reductase 4)
- DACH1 (dachshund family transcription factor 1)
- DCUN1D4 (defective in cullin neddylation 1 domain containing 4)
- DIAPH1 (diaphanous related formin 1)
- EBF3 (EBF transcription factor 3)
- ELOC (elongin C)
- ENSG00000258465
- EPC1 (enhancer of polycomb 1)
- ETNK1 (ethanolamine kinase 1)
- FAT2 (FAT atypical cadherin 2)
- FBXW7 (F-box and WD repeat domain containing 7)
- FITM2 (fat storage inducing transmembrane protein 2)
- FLNB (filamin B)
- FOXO1 (forkhead box O1)
- FOXP1 (forkhead box P1)
- FRMPD4 (FERM and PDZ domain containing 4)
- FUBP3 (far upstream element binding protein 3)
- GAB1 (GRB2 associated binding protein 1)
- GIGYF1 (GRB10 interacting GYF protein 1)
- GMFB (glia maturation factor beta)
- GMPR (guanosine monophosphate reductase)
- GNA12 (G protein subunit alpha 12)
- GSK3B (glycogen synthase kinase 3 beta)
- HAO1 (hydroxyacid oxidase 1)
- HIC2 (HIC ZBTB transcriptional repressor 2)
- HMGN2 (high mobility group nucleosomal binding domain 2)
- HNRNPR (heterogeneous nuclear ribonucleoprotein R)
- ITGA9 (integrin subunit alpha 9)
- KAT6A (lysine acetyltransferase 6A)
- KAT7 (lysine acetyltransferase 7)
- KCNJ6 (potassium inwardly rectifying channel subfamily J member 6)
- KDM7A (lysine demethylase 7A)
- KHDRBS2 (KH RNA binding domain containing, signal transduction associated 2)
- KIF2A (kinesin family member 2A)
- KITLG (KIT ligand)
- KPNA1 (karyopherin subunit alpha 1)
- MAP3K9 (mitogen-activated protein kinase kinase kinase 9)
- MDFIC (MyoD family inhibitor domain containing)
- MECOM (MDS1 and EVI1 complex locus)
- MEIS1 (Meis homeobox 1)
- MITF (melanocyte inducing transcription factor)
- MMGT1 (membrane magnesium transporter 1)
- MTMR10 (myotubularin related protein 10)
- NCOR1 (nuclear receptor corepressor 1)
- NLK (nemo like kinase)
- NOL7 (nucleolar protein 7)
- PAM (peptidylglycine alpha-amidating monooxygenase)
- PAN3 (poly(A) specific ribonuclease subunit PAN3)
- PAX7 (paired box 7)
- PDE5A (phosphodiesterase 5A)
- PDE7B (phosphodiesterase 7B)
- PDGFRA (platelet derived growth factor receptor alpha)
- PIK3CA (phosphatidylinositol-4,5-bisphosphate 3-kinase catalytic subunit alpha)
- PIK3IP1 (phosphoinositide-3-kinase interacting protein 1)
- POLE3 (DNA polymerase epsilon 3, accessory subunit)
- PPP3CA (protein phosphatase 3 catalytic subunit alpha)
- PRDM6 (PR/SET domain 6)
- PRKD1 (protein kinase D1)
- PRR14L (proline rich 14 like)
- PSMA2 (proteasome 20S subunit alpha 2)
- PTCH1 (patched 1)
- PTEN (phosphatase and tensin homolog)
- PTPRD (protein tyrosine phosphatase receptor type D)
- RAB6B (RAB6B, member RAS oncogene family)
- RBFOX1 (RNA binding fox-1 homolog 1)
- RND3 (Rho family GTPase 3)
- ROCK1 (Rho associated coiled-coil containing protein kinase 1)
- RORB (RAR related orphan receptor B)
- SAMD12 (sterile alpha motif domain containing 12)
- SATB2 (SATB homeobox 2)
- SDC2 (syndecan 2)
- SEC62 (SEC62 preprotein translocation factor)
- SESN3 (sestrin 3)
- SIX4 (SIX homeobox 4)
- SKAP2 (src kinase associated phosphoprotein 2)
- SLC12A6 (solute carrier family 12 member 6)
- SLC8A1 (solute carrier family 8 member A1)
- SLITRK2 (SLIT and NTRK like family member 2)
- SLTM (SAFB like transcription modulator)
- SMARCA5 (SNF2 related chromatin remodeling ATPase 5)
- SNX18 (sorting nexin 18)
- SOX11 (SRY-box transcription factor 11)
- SPRYD7 (SPRY domain containing 7)
- SRGAP3 (SLIT-ROBO Rho GTPase activating protein 3)
- SRSF1 (serine and arginine rich splicing factor 1)
- SRSF10 (serine and arginine rich splicing factor 10)
- STX16 (syntaxin 16)
- TACC1 (transforming acidic coiled-coil containing protein 1)
- TCF21 (transcription factor 21)
- TCF7L2 (transcription factor 7 like 2)
- TEAD1 (TEA domain transcription factor 1)
- TFDP1 (transcription factor Dp-1)
- THBS1 (thrombospondin 1)
- TMED5 (transmembrane p24 trafficking protein 5)
- TMEM215 (transmembrane protein 215)
- TRIB2 (tribbles pseudokinase 2)
- UQCRFS1 (ubiquinol-cytochrome c reductase, Rieske iron-sulfur polypeptide 1)
- USP15 (ubiquitin specific peptidase 15)
- USP8 (ubiquitin specific peptidase 8)
- VAPA (VAMP associated protein A)
- VTI1A (vesicle transport through interaction with t-SNAREs 1A)
- ZNF207 (zinc finger protein 207)
- ZNF292 (zinc finger protein 292)
- ZNF395 (zinc finger protein 395)
- ZNF521 (zinc finger protein 521)

Predicted targets whose best site is 7mer-m8 (227):
MAPT, HAS2, SGK3, RAB1A, ENPEP, PTBP2, HSD11B1, DESI2, OSBPL8, CWF19L1, PGPEP1, TMEM178B, GABPB2, DKK3, SPACA9, SMAD2, PRICKLE2, HMGA2, ETV1, QKI, POC1B, SLC30A6, RFX3, FGF7, AKIRIN1,
WTAP, CCDC171, SIRT1, CTDSPL2, LZTS3, ZBTB18, KCMF1, AGO1, FKBP2, H3-3B, BTAF1, ISL1, BTG2, EXTL2, NFIB, MMP16, MSANTD3-TMEFF1, PDE7A, AMD1, CPSF6, CSRNP3, DGCR8, HNRNPU, DNAJA2, RPH3A,
YIPF6, SLC10A7, C1orf115, AMHR2, HIP1R, CRTC1, TAF4, ZFC3H1, MEIS2, ADAMTS5, SPTSSA, MSH6, ARHGEF11, PALM2, BRCA1, CCDC117, NUDCD3, FBXO21, SCYL3, LARGE1, OLFM1, DAB1, SHANK2, ARFGAP2, PYURF,
BTBD7, YWHAG, GRSF1, SPRY1, ANKRD34C, ATXN1, SLC31A1, CAPRIN1, SNIP1, AKT3, CNIH1, MAPKBP1, PRKAA2, TCF15, ANKRD40, HOXD12, PRRT2, ABR, RUNX1T1, CHD1, HDIP1, PXN, BMPR1A, CCN2, DNMT3A,
CDH8, ABCG4, FBXO42, MTF1, PEA15, CLSTN2, AHSA2P, GHR, KIAA1549, ZSWIM6, CLYBL, C8orf44-SGK3, NCALD, ELFN2, KCNK2, SALL3, CDKN1A, KIF21B, DCUN1D3, ATXN7, CREB5, H3-5, TADA2B, HMGXB4, EIF4A2,
FOXN3, SLC6A3, JMY, LRRTM3, SEC16A, ZNF644, FXR1, SEC24A, ZFHX4, IQSEC1, SLC2A1, H2AZ1, MEPCE, SOS1, NDRG4, SEPHS1, CRK, NRG2, POC1B-GALNT4, CLMN, FEM1C, CFL2, GPRIN3, HSBP1, NFIA,
MAF, KDM5B, CNOT2, CDC40, RASGRP1, ARID2, RBM12, SCN1A, PPP2CB, BBX, SLAIN2, RDX, COLEC10, BNC2, EGR1, SLC23A2, SCN3A, ZDHHC18, ARID4B, FRK, ADCY3, ARHGAP17, MYPN, PPM1G, RASA1,
TCF7L1, NFYA, CLOCK, PNN, QTMAN, GEMIN6, DOCK4, NMNAT2, NET1, ARHGAP32, STIM2, PCGF3, KIAA1958, SREBF1, LMLN, DYNLL2, SOX4, PPP2R5E, SEMA6A, KDM5A, PCDH10, GPR37L1, KCNN3, KCNJ12, ANP32A,
CCER2, NMT2, CRACDL, IRF1, SV2A, NR4A2, ARIH1, FOXP2, BNIP2, VMP1, ARX, ARF3, SCN2A, HECTD1, WT1, BRI3, AZIN1, ARID1A, TUT4, TMEFF1, PPP2R5C, CELF2, PLK5, NUP58, DCC,
RNF24, SOX6

Predicted targets whose best site is 8mer (120):
ABHD5, ACVR2B, AFF2, AMOT, ANGEL2, ANKRD29, ARID1B, ATL3, BOLL, BRWD1, C11orf87, C19orf47, CACNG2, CALU, CAMSAP2, CBLL1, CC2D1B, CCDC71L, CDK19, CELSR3, CRACD, CSDE1, DAAM1, DAZAP2, DPYSL3,
DUSP9, DYNC1LI2, DYRK2, E2F5, EDIL3, EP300, ESRRG, FAM167A, FAM91A1, FBXL20, FBXO28, FOXA1, FOXO3, GAPVD1, GDF5, GOLM1, GPD2, GRM3, GTF2H1, HAPLN1, HBEGF, HHIP, HUNK, KCNA6, KLF7,
L3MBTL3, LEMD3, LIN28B, LSM11, LYN, MAP3K3, MAPK1, MAPK3, MECP2, MED9, MEF2A, MEX3A, MIA3, MIDEAS, MUC13, MUC19, MYCBP2, NACC2, NFAT5, NFATC2, NOVA1, NRCAM, NREP, NTNG1, OTUD3,
OTULIN, PAIP2, PHF20L1, POM121C, PSMD12, RAD54L2, RAP2B, RB1, RGS7BP, RPP14, RTF1, SALL1, SAP30L, SEMA4G, SERP1, SETD5, SHH, SLBP, SLC25A28, SLC6A1, SMAD5, SOCS2, SOX5, SPAST, SPPL3,
SPRED1, SRGAP1, SRGAP2, SS18, TAF4B, TIMM9, TJAP1, TLN2, TMEM106B, TMEM200C, TMEM43, TTK, USP38, USP9X, USP9Y, ZBTB20, ZBTB34, ZEB2, ZNF516, ZNF652

microRNA family: miR-132-3p/212-3p
